GO term: detection of temperature stimulus involved in sensory perception
Species: Rattus norvegicus
Database: Gene Ontology annotations
Description: The series of events in which a temperature stimulus is received and converted into a molecular signal as part of sensory perception.
Identifier: GO:0050961
Synonyms: sensory detection of temperature stimulus; sensory detection of temperature stimulus during sensory perception; sensory detection of thermal stimulus during sensory perception; sensory perception, sensory detection of temperature stimulus; sensory perception, sensory detection of thermal stimulus; sensory perception, sensory transduction of temperature stimulus
Parent terms: is a detection of temperature stimulus; is a detection of stimulus involved in sensory perception; part of sensory perception of temperature stimulus
Child terms with annotated genes: detection of temperature stimulus involved in thermoception (5); detection of temperature stimulus involved in sensory perception of pain (28)
Aspect: biological process
Evidence codes: ISO sequence orthology

Genes annotated directly (1):
- Asic3 (acid sensing ion channel subunit 3): acts upstream of or within, ISO

Further genes annotated to more specific terms (31):
- Adora1 (adenosine A1 receptor)
- Ano1 (anoctamin 1)
- Arrb2 (arrestin, beta 2)
- Calca (calcitonin-related polypeptide alpha)
- Cartpt (CART prepropeptide)
- Comt (catechol-O-methyltransferase)
- Cxcl12 (C-X-C motif chemokine ligand 12)
- Cxcr4 (C-X-C motif chemokine receptor 4)
- Disc1 (DISC1 scaffold protein)
- Ephb1 (Eph receptor B1)
- Grik2 (glutamate ionotropic receptor kainate type subunit 2)
- Htr2a (5-hydroxytryptamine receptor 2A)
- Lxn (latexin)
- Mmp24 (matrix metallopeptidase 24)
- Nr2f6 (nuclear receptor subfamily 2, group F, member 6)
- Nrg1 (neuregulin 1)
- Ntrk1 (neurotrophic receptor tyrosine kinase 1)
- Ntsr1 (neurotensin receptor 1)
- Opn4 (opsin 4)
- Pawr (pro-apoptotic WT1 regulator)
- Prdm12 (PR/SET domain 12)
- Rho (rhodopsin)
- Scn10a (sodium voltage-gated channel alpha subunit 10)
- Scn11a (sodium voltage-gated channel alpha subunit 11)
- Scn9a (sodium voltage-gated channel alpha subunit 9)
- Scrn3 (secernin 3)
- Tac1 (tachykinin, precursor 1)
- Tac4 (tachykinin precursor 4)
- Tlr4 (toll-like receptor 4)
- Trpv1 (transient receptor potential cation channel, subfamily V, member 1)
- Wdr47 (WD repeat domain 47)
